# regulation of phospholipase activity

Organism: Homo sapiens
Source: Harmonizome dataset GO Biological Process Annotations 2023
Set type: biological process
Association: gene-biological process associations from curated gene annotations
Measurement: association by literature curation

Any process that modulates the frequency, rate or extent of phospholipase activity, the hydrolysis of a phospholipid. (Gene Ontology, GO_0010517)

Genes (11):
- ANGPTL3 (angiopoietin like 3)
- RASGRP1 (RAS guanyl releasing protein 1)
- SNCA (synuclein alpha)
- PDPK1 (3-phosphoinositide dependent protein kinase 1)
- FGFR2 (fibroblast growth factor receptor 2)
- FGFR1 (fibroblast growth factor receptor 1)
- APOC2 (apolipoprotein C2)
- FGFR3 (fibroblast growth factor receptor 3)
- PLA2G5 (phospholipase A2 group V)
- LRP1 (LDL receptor related protein 1)
- RGS2 (regulator of G protein signaling 2)

Link: http://amigo.geneontology.org/amigo/term/GO_0010517
